Organism: Mus musculus
Source: CellMarker 2.0
Tissue: Muscle
Condition: normal

Marker genes (5):
- Gdnf (glial cell line derived neurotrophic factor): experiment (PMID 31141687)
- Lmo3 (LIM domain only 3): experiment (PMID 31141687)
- Lrrn1 (leucine rich repeat protein 1, neuronal): experiment (PMID 31141687)
- Syt4 (synaptotagmin IV): experiment (PMID 31141687)
- Unc5c (unc-5 netrin receptor C): experiment (PMID 31141687)

Cell type: Clarke's column Neuron, Muscle
Papers: Molecular Logic of Spinocerebellar Tract Neuron Diversity and Connectivity. Cell reports 2019 (PMID 31141687)
